Organism: Homo sapiens
Source: Enrichr library Azimuth 2023
Set type: marker genes of a cell type
Resource: https://azimuth.hubmapconsortium.org/

Genes (9):
CDH6, DACH1, FAP, LRP1B, NELL1, NPFFR2, SAMD5, THEMIS, VILL

Gene list: Motor Cortex-cluster-THEMIS+ VILL+ Layer 5 Glutamatergic Neuron
